Sinorhizobium medicae WSM419: curated Gene Ontology annotations
Source: UniProt-GOA
Evidence codes: ISS sequence or structural similarity

protein homodimerization activity (molecular function, GO:0042803)
- hemF (Oxygen-dependent coproporphyrinogen-III oxidase): enables, ISS

plasma membrane (cellular component, GO:0005886)
- fixP (Cbb3-type cytochrome c oxidase subunit FixP): located in, ISS
